L-ornithine catabolic process
Gallus gallus, Gene Ontology annotations

The chemical reactions and pathways resulting in the breakdown of L-ornithine.

Identifier: GO:0006593
Synonyms: ornithine breakdown; ornithine catabolism; ornithine degradation
Parent terms: is a ornithine metabolic process; is a amino acid catabolic process; is a non-proteinogenic amino acid catabolic process
Aspect: biological process
Evidence codes: IEA electronic annotation

Genes annotated directly (1):
- OTC (ornithine carbamoyltransferase): involved in, IEA
